GO term: meiotic sister chromatid segregation
Species: Caenorhabditis elegans
Database: Gene Ontology annotations
Description: The cell cycle process in which sister chromatids are organized and then physically separated and randomly apportioned to two sets during the second division of the meiotic cell cycle.
Identifier: GO:0045144
Synonyms: meiosis II, chromosome segregation
Parent terms: is a sister chromatid segregation; is a meiotic chromosome segregation; is a chromosome organization involved in meiotic cell cycle; part of meiosis II
Child terms with annotated genes: sister chromosome movement towards spindle pole involved in meiotic sister chromatid segregation (4)
Aspect: biological process
Evidence codes: IGI genetic interaction; IMP mutant phenotype

Genes annotated directly (5):
- capg-1 (Condensin complex subunit capg-1): involved in, IMP PMID:19188444
- cyb-3 (G2/mitotic-specific cyclin-B3): involved in, IMP PMID:21124864
- dpy-26 (Condensin complex subunit dpy-26): involved in, IMP PMID:19188444
- dpy-28 (Condensin complex subunit 1): involved in, IMP PMID:19188444
- gskl-1 (Protein kinase domain-containing protein;Putative serine/threonine-protein kinase gskl-1): involved in, IGI with gskl-2 (occurs in male) PMID:35635101

Further genes annotated to more specific terms (4):
rbx-1 cul-2 zyg-11 elc-1
